# WAY-304852

Organism: Homo sapiens
Source: Probes & Drugs

Targets (4):
- GAA (alpha glucosidase): biochemical pActivity 4.25
- LMNA (lamin A/C): biochemical pActivity 5.5
- HTT (huntingtin): biochemical pActivity 5.25
- MAPK1 (mitogen-activated protein kinase 1): biochemical pActivity 4.4
